positive regulation of interleukin-8 production (GO:0032757)
Gallus gallus, miEAA, GO Annotations indirect mature

microRNAs (1):
- gga-miR-2131-5p
